Disease: Human Influenza
Species: Rattus norvegicus
Database: Rat Genome Database disease ontology annotations
Description: An acute viral infection in humans involving the respiratory tract. It is marked by inflammation of the NASAL MUCOSA; the PHARYNX; and conjunctiva, and by headache and severe, often generalized, myalgia.
Identifier: DOID:9001488
Synonyms: Human Flu; Influenza in Human; Influenza in Humans
Parent terms: is a influenza; is a Respiratory Tract Infections
Child terms with annotated genes: influenza A (18)
Evidence codes: IMP mutant phenotype; ISO sequence orthology

Genes annotated directly (96):
- Abo (ABO, alpha 1-3-N-acetylgalactosaminyltransferase and alpha 1-3-galactosyltransferase): ISO PMID:6189297 | susceptibility, ISO PMID:4375858
- Atf3 (activating transcription factor 3): ISO from CTD PMID:23326326
- C3 (complement C3): ISO PMID:21408070
- Casp1 (caspase 1): ISO PMID:19362023
- Cat (catalase): ISO PMID:16804020; ISO PMID:19959187; ISO PMID:20653246
- Ccl11 (C-C motif chemokine ligand 11): ISO PMID:12707338; ISO PMID:20656925
- Ccl2 (C-C motif chemokine ligand 2): ISO PMID:20967263; ISO from CTD PMID:23326326
- Ccl28 (C-C motif chemokine ligand 28): resistance, ISO PMID:19847203
- Ccl5 (C-C motif chemokine ligand 5): ISO PMID:20656925 | susceptibility, ISO PMID:16208318
- Ccr5 (C-C motif chemokine receptor 5): ISO PMID:18617426; ISO PMID:19039768 | severity, ISO PMID:20875295
- Cd14 (CD14 molecule): ISO PMID:17825924
- Cd209c (CD209c molecule): susceptibility, ISO PMID:21191006
- Cd209d (CD209d molecule): susceptibility, ISO PMID:21191006
- Cd28 (Cd28 molecule): ISO PMID:21389258
- Cd40 (CD40 molecule): ISO PMID:19922665
- Cd80 (Cd80 molecule): ISO PMID:10604996; ISO PMID:19922665
- Cd86 (CD86 molecule): ISO PMID:19933871
- Crp (C-reactive protein): ISO PMID:21509252
- Csf2 (colony stimulating factor 2): ISO PMID:20427198; ISO PMID:21474645
- Cxcl1 (C-X-C motif chemokine ligand 1): ISO PMID:17348295; ISO PMID:20656925
- Cxcl10 (C-X-C motif chemokine ligand 10): ISO from CTD PMID:23326326
- Cxcl2 (C-X-C motif chemokine ligand 2): ISO PMID:20967263; ISO PMID:21251691
- Ddx60 (DEXD/H-box helicase 60): ISO from CTD PMID:23326326
- Egr1 (early growth response 1): ISO PMID:21289196
- Eif2ak2 (eukaryotic translation initiation factor 2-alpha kinase 2): ISO from CTD PMID:23326326
- Foxp2 (forkhead box P2): ISO PMID:18248790
- Gbp1 (guanylate binding protein 1): ISO from CTD PMID:23326326
- Herc6 (HECT and RLD domain containing E3 ubiquitin protein ligase family member 6): ISO from CTD PMID:23326326
- Ifi27 (interferon, alpha-inducible protein 27): ISO from CTD PMID:23326326
- Ifi35 (interferon-induced protein 35): ISO from CTD PMID:23326326
- Ifi44 (interferon-induced protein 44): ISO from CTD PMID:23326326
- Ifi44l (interferon-induced protein 44-like): ISO from CTD PMID:23326326
- Ifih1 (interferon induced with helicase C domain 1): ISO from CTD PMID:23326326
- Ifit2 (interferon-induced protein with tetratricopeptide repeats 2): ISO from CTD PMID:23326326
- Ifit3 (interferon-induced protein with tetratricopeptide repeats 3): ISO from CTD PMID:23326326
- Ifitm3 (interferon induced transmembrane protein 3): ISO from CTD PMID:23326326; ISO from ClinVar PMID:25741868 | susceptibility, ISO from OMIM
- Il10 (interleukin 10): susceptibility, ISO PMID:20200252
- Il12b (interleukin 12B): ISO PMID:16389596
- Il13 (interleukin 13): ISO PMID:20003352
- Il15 (interleukin 15): ISO PMID:19234203; ISO PMID:20212069; ISO PMID:21098221
- Il15ra (interleukin 15 receptor subunit alpha): ISO PMID:21098221
- Il17a (interleukin 17A): ISO PMID:19265125; ISO PMID:19783685
- Il17ra (interleukin 17 receptor A): ISO PMID:19783685
- Il18 (interleukin 18): ISO PMID:15606801
- Il1a (interleukin 1 alpha): ISO PMID:11535264
- Il1b (interleukin 1 beta): ISO PMID:20438620
- Il1rn (interleukin 1 receptor antagonist): ISO PMID:9439800 | disease progression, ISO PMID:20840779
- Il2 (interleukin 2): ISO PMID:21603856
- Il22 (interleukin 22): ISO PMID:20504940; ISO PMID:21178015
- Il4 (interleukin 4): ISO PMID:21092162
- Il6 (interleukin 6): ISO PMID:20731583
- Irf7 (interferon regulatory factor 7): ISO from CTD PMID:23326326
- Isg15 (ISG15 ubiquitin-like modifier): ISO from CTD PMID:23326326
- Lamp3 (lysosome associated membrane protein 3): ISO from CTD PMID:23326326
- Ly6e (lymphocyte antigen 6 family member E): ISO from CTD PMID:23326326
- Lyst (lysosomal trafficking regulator): ISO from CTD PMID:26597256
- Mmp9 (matrix metallopeptidase 9): ISO PMID:20299740
- Mx1 (MX dynamin like GTPase 1): ISO from CTD PMID:23326326
- Mx2 (MX dynamin like GTPase 2): ISO from CTD PMID:23326326
- Nos1 (nitric oxide synthase 1): ISO PMID:9552178
- Nos2 (nitric oxide synthase 2): ISO PMID:17030871; ISO PMID:17674769; ISO PMID:18080188
- Oas1a (2'-5' oligoadenylate synthetase 1A): ISO from CTD PMID:23326326
- Oas2 (2'-5' oligoadenylate synthetase 2): ISO from CTD PMID:23326326
- Oas3 (2'-5'-oligoadenylate synthetase 3): ISO from CTD PMID:23326326
- Oasl (2'-5'-oligoadenylate synthetase-like): ISO from CTD PMID:23326326
- Parp12 (poly (ADP-ribose) polymerase family, member 12): ISO from CTD PMID:23326326
- Plscr1 (phospholipid scramblase 1): ISO from CTD PMID:23326326
- Prf1 (perforin 1): ISO from CTD PMID:26597256
- Ptgs2 (prostaglandin-endoperoxide synthase 2): ISO PMID:16272346
- Rig1 (RNA sensor RIG-1): ISO from CTD PMID:23326326
- Rsad2 (radical S-adenosyl methionine domain containing 2): ISO from CTD PMID:23326326
- RT1-Db1 (RT1 class II, locus Db1): ISO PMID:19386707
- RT1-M3-1 (RT1 class Ib, locus M3, gene 1): ISO PMID:21087648
- Rtp4 (receptor (chemosensory) transporter protein 4): ISO from CTD PMID:23326326
- Samd9 (sterile alpha motif domain containing 9): ISO from CTD PMID:23326326
- Serping1 (serpin family G member 1): ISO from CTD PMID:23326326
- Sftpd (surfactant protein D): IMP PMID:16787926
- Siglec1 (sialic acid binding Ig like lectin 1): ISO from CTD PMID:23326326
- Slc22a8 (solute carrier family 22 member 8): ISO from CTD PMID:23129053
- Stat1 (signal transducer and activator of transcription 1): ISO from CTD PMID:23326326
- Tdrd7 (tudor domain containing 7): ISO from CTD PMID:23326326
- Tlr2 (toll-like receptor 2): ISO PMID:18657324
- Tlr3 (toll-like receptor 3): ISO PMID:16789835; ISO PMID:18654661
- Tmprss11d (transmembrane serine protease 11D): ISO from CTD PMID:20237084
- Tmprss4 (transmembrane serine protease 4): ISO from CTD PMID:26889029
- Tnf (tumor necrosis factor): ISO PMID:21062445
- Tnfaip6 (TNF alpha induced protein 6): ISO from CTD PMID:23326326
- Tnfrsf1a (TNF receptor superfamily member 1A): ISO PMID:17182684; ISO PMID:19497758
- Tnfsf10 (TNF superfamily member 10): ISO from CTD PMID:23326326
- Tor1b (torsin family 1, member B): ISO from CTD PMID:23326326
- Trex1 (three prime repair exonuclease 1): ISO from CTD PMID:23326326
- Ube2l6 (ubiquitin-conjugating enzyme E2L 6): ISO from CTD PMID:23326326
- Ugcg (UDP-glucose ceramide glucosyltransferase): ISO from CTD PMID:33639165
- Xaf1 (XIAP associated factor 1): ISO from CTD PMID:23326326
- Xist (X inactive specific transcript): ISO from CTD PMID:23326326
- Zcchc2 (zinc finger CCHC-type containing 2): ISO from CTD PMID:23326326

Further genes annotated to more specific terms (15):
Atm, Btk, Duox1, Duox2, Il21, Il27, Map3k8, Mapk8, Marco, Mavs, Mir146a, Plac8, Ppia, Ripk3, Stat2
